Organism: Rattus norvegicus
Source: Rat Genome Database disease ontology annotations
Evidence codes: IEP expression pattern; IMP mutant phenotype; ISO sequence orthology

Genes annotated directly (8):
- Ppargc1a (PPARG coactivator 1 alpha): treatment, IEP PMID:22523357
- Mylk (myosin light chain kinase): ISO PMID:20035030
- Tnfrsf12a (TNF receptor superfamily member 12A): ameliorates, ISO PMID:23325387
- Ltbp2 (latent transforming growth factor beta binding protein 2): IEP PMID:30213070
- Nos3 (nitric oxide synthase 3): IMP PMID:16820570
- Creb1 (cAMP responsive element binding protein 1): treatment, IEP PMID:22523357
- Nppb (natriuretic peptide B): ISO from CTD PMID:16014188
- Cxcl1 (C-X-C motif chemokine ligand 1): IEP PMID:19620882

Disease: Ventricular Dysfunction, Right
A condition in which the RIGHT VENTRICLE of the heart was functionally impaired. This condition usually leads to HEART FAILURE or MYOCARDIAL INFARCTION, and other cardiovascular complications. Diagnosis is made by measuring the diminished ejection fraction and a depressed level of motility of the right ventricular wall.
Identifier: DOID:9000669
Synonyms: Right Ventricular Dysfunctions
Parent terms: is a Ventricular Dysfunction
